Organism: Homo sapiens
Source: DSigDB
Evidence: text mining of abstracts

Genes named with it (2):
- CD244 (CD244 molecule): PMID 20880847, 20061448, 21875942, 22909231, 20815363, 22051155
- CYP2B6 (cytochrome P450 family 2 subfamily B member 6): PMID 20880847, 20061448, 20061448, 21875942, 22909231, 22909231

Compound: 4-(4-CHLOROPHENYL)IMIDAZOLE
